Compounds and their targets, Probes & Drugs
Organism: Homo sapiens
Each line gives the genes, then the name.

SLC6A4 (biochemical pActivity 5.98); HTR1A (biochemical pActivity 7.64) -> PD091032
SLC6A4 (biochemical pActivity 6.08); HRH3 (cellular pActivity 8.08) -> PD092364
SLC6A4 (biochemical pActivity 6.12); HRH3 (cellular pActivity 8.84) -> PD092380
SLC6A4 (biochemical pActivity 6.12); HTR2A (cellular pActivity 7.52) -> EPT
SLC6A4 (biochemical pActivity 6.12; cellular pActivity 4.6); OPRK1 (biochemical pActivity 5.64); GPR88 (agonist; biochemical pActivity 7.6; cellular pActivity 7.33) -> RTI-13951-33
SLC6A4 (biochemical pActivity 6.19); SLC6A3 (biochemical pActivity 5.41); SLC6A2 (biochemical pActivity 5.85) -> PD182709
SLC6A4 (biochemical pActivity 6.21); HTR1B (biochemical pActivity 6.41) -> PD045158
SLC6A4 (biochemical pActivity 6.3); SLC6A2 (biochemical pActivity 5.96) -> NOMELIDINE
SLC6A4 (biochemical pActivity 6.38); HTR2A (biochemical pActivity 6.66) -> PD240629
SLC6A4 (biochemical pActivity 6.39); SLC6A3 (biochemical pActivity 7.33) -> Chloromethcathinone (hydrochloride)
SLC6A4 (biochemical pActivity 6.3; cellular pActivity 5.99) -> PD090927
SLC6A4 (biochemical pActivity 6.44); HRH3 (cellular pActivity 8.25) -> PD092374
SLC6A4 (biochemical pActivity 6.46); SLC6A3 (biochemical pActivity 6.3) -> PD047244
SLC6A4 (biochemical pActivity 6.5) -> PD182814
SLC6A4 (biochemical pActivity 6.52); HRH3 (cellular pActivity 7.84) -> PD092368
SLC6A4 (biochemical pActivity 6.54; cellular pActivity 6.99); HTR1A (cellular pActivity 7.76) -> PD090763
SLC6A4 (biochemical pActivity 6.5; cellular pActivity 6.54); SLC6A2 (biochemical pActivity 6.8); ADRA1A (biochemical pActivity 6.89) -> PD091791
SLC6A4 (biochemical pActivity 6.62); HTR1A (cellular pActivity 7.97) -> PD090761
SLC6A4 (biochemical pActivity 6.62); SLC6A2 (biochemical pActivity 6.92); SLC6A3 (biochemical pActivity 5.06) -> PD178134
SLC6A4 (biochemical pActivity 6.62; cellular pActivity 6.05); HTR1A (cellular pActivity 7.3) -> PD090901
SLC6A4 (biochemical pActivity 6.64); HTR1A (biochemical pActivity 7.89); HTR2A (biochemical pActivity 6.78) -> PD091038
SLC6A4 (biochemical pActivity 6.65); HRH3 (cellular pActivity 7.64) -> PD092384
SLC6A4 (biochemical pActivity 6.68); HTR1A (cellular pActivity 7.85) -> PD090779
SLC6A4 (biochemical pActivity 6.72); HRH3 (cellular pActivity 7.37) -> PD092390
SLC6A4 (biochemical pActivity 6.75); HTR1A (biochemical pActivity 6.2) -> PD091022
SLC6A4 (biochemical pActivity 6.75; cellular pActivity 6.91); SLC6A2 (biochemical pActivity 6.52); ADRA1A (biochemical pActivity 7.0) -> PD091789
SLC6A4 (biochemical pActivity 6.78) -> PD187047
SLC6A4 (biochemical pActivity 6.79; cellular pActivity 5.73); HTR1A (cellular pActivity 7.13) -> PD090929
SLC6A4 (biochemical pActivity 6.8); HTR1A (cellular pActivity 8.02) -> PD090771
SLC6A4 (biochemical pActivity 6.8); SLC6A3 (biochemical pActivity 5.64); SLC6A2 (biochemical pActivity 6.44) -> PD179538
SLC6A4 (biochemical pActivity 6.83); HRH3 (cellular pActivity 7.96) -> PD092366
SLC6A4 (biochemical pActivity 6.83); HRH3 (cellular pActivity 8.32) -> PD092370
SLC6A4 (biochemical pActivity 6.85); HRH3 (cellular pActivity 8.56) -> PD092358
SLC6A4 (biochemical pActivity 6.85); SLC6A3 (biochemical pActivity 6.48); SLC6A2 (biochemical pActivity 7.32) -> PD178984
SLC6A4 (biochemical pActivity 6.87); HRH3 (biochemical pActivity 8.99) -> PD092692
SLC6A4 (biochemical pActivity 6.88); SLC6A2 (biochemical pActivity 7.0); SLC6A3 (biochemical pActivity 8.46) -> PTT(-)
SLC6A4 (biochemical pActivity 6.9) -> PD182077
SLC6A4 (biochemical pActivity 6.91); HTR1A (cellular pActivity 7.13) -> PD090759
SLC6A4 (biochemical pActivity 6.92); HRH3 (cellular pActivity 7.74) -> PD092356
SLC6A4 (biochemical pActivity 6.94); HTR1A (cellular pActivity 8.18) -> PD090777
